# abnormal uterine spiral artery remodeling

Organism: Mus musculus
Source: Mouse Genome Informatics, Mammalian Phenotype annotations of single-gene genotypes

any anomaly of the physiological conversion of the uterine spiral arteries into highly dilated vessels by the action of invading trophoblast; in pregnancy, trophoblast invasion and uterine spiral artery remodeling are important for lowering maternal vascular resistance and increasing uteroplacental blood flow; this process involves loss of smooth muscle and elastic lamina from the vessel wall, and significant dilation at the mouth of the vessel; impaired spiral artery remodeling has been implicated in preeclampsia, fetal growth restriction, and preterm labor

Genes whose perturbation gives this phenotype (4):
- Adgrg6 (adhesion G protein-coupled receptor G6): Adgrg6<em2Jlp>/Adgrg6<em2Jlp> PMID:34767447
- Adm (adrenomedullin): Adm<tm1Unc>/Adm<tm1Unc> PMID:23635772
- Calcrl (calcitonin receptor-like): Calcrl<tm1Kmca>/Calcrl<tm1Kmca> PMID:23635772
- Tyrobp (TYRO protein tyrosine kinase binding protein): Tyrobp<tm1.1Viv>/Tyrobp<tm1.1Viv> PMID:15878887

Identifier: MP:0012727
Synonyms: abnormal decidual spiral artery remodeling; abnormal endometrial spiral artery remodeling; abnormal maternal spiral artery remodeling; abnormal uterine spiral artery modification
Parent terms: is a abnormal uterine angiogenesis
